Organism: Homo sapiens
Source: Enrichr library Chromosome Location hg19
Set type: genes lying in a chromosome band
Resource: http://hgdownload.cse.ucsc.edu/downloads.html

Genes (1073):
C10orf95-AS1, FBXW4, ATE1, MIR4482, WAC, MIR1915HG, GSTO2, GJD4, RGS10, TIAL1, VDAC2, C10orf62, VAX1, LINC00836, HNRNPF, PPA1, ITIH2, LOC101927523, ANTXRLP1, STN1, INPP5F, ZNF248, GPR26, SNORA87, ITPRIP,
NRBF2, SLC35G1, BEND3P3, ATAD1, MKI67, PIPSL, ELOVL3, SYT15, KIF11, LINC01168, KCNMA1-AS1, FAM238C, NEUROG3, CLRN3, NPFFR1, ENTPD7, SLC29A3, NOLC1, GOLGA7B, PLAU, CYP2C8, AKR1C6P, PNLIPRP3, KCNIP2, PTCHD3,
NPY4R, ST8SIA6-AS1, SLIT1, LINP1, LOXL4, LOC283028, PTF1A, ZWINT, INSYN2A, LINC00857, FAM133CP, CCAR1, STAM-DT, EMX2, LOC102723439, NUTM2A-AS1, MIR936, PTPRE, ODAD2, HNRNPH3, OPALIN, MIR548AK, DDX50, SVIL, SLC16A12,
DNMBP, RPS24, MGMT, NEURL1-AS1, WAPL, MIR4480, LOC105378269, LINC01553, NEBL, LOC729815, NRP1, LINC00703, DPCD, MIR4679-2, BUB3, RRP12, CHST15, ZNF32, HECTD2, CFL1P1, NKX1-2, ANXA8, HPSE2, PKD2L1, GRID1,
DENND10, ENTPD1, SLIT1-AS1, NANOS1, SHTN1, RUFY2, MIR8086, SVIL-AS1, MYO3A, TFAM, PNLIPRP1, AVPI1, AGAP7P, SRGN, JCAD, MAP3K8, MBL2, LOC101929431, TLL2, MIR3155B, LINC00838, LOC101927549, CEP55, LINC00837, SLC39A12,
LINC00200, MTG1, COMTD1, ITIH5, DNMBP-AS1, PWWP2B, LDB3, BTRC, TEX36-AS1, MIR202HG, EIF4EBP2, ZNF485, TYSND1, SNORD130, MIR4296, LOC283045, LOC105378367, KAZALD1, MIR3157, DCLRE1C, TUBGCP2, CAMK1D, FAM24B-CUZD1, PARD3-DT, ADRA2A,
MIR5699, MTRNR2L5, HPS1, SMNDC1, PIK3AP1, SNORD129, DOCK1, GOT1, CCNY, PRF1, SEC24C, SORBS1, LINC01517, NPY4R2, GTPBP4, PI4K2A, CYP2C18, NET1, NDUFB8, PRKCQ, MIR606, MIR608, KIF5B, SPAG6, ODAD2P1,
MACROH2A2, ERLIN1, UPF2, ADGRA1, MIR4294, DNAJC12, LOC101928887, CERNA2, PLPP4, MIR1265, LINC00708, LRRC27, CCEPR, LINC00595, MYOZ1, LOC105378311, LOC101929117, ANAPC16, EXOC6, PPIF, GOLGA2P6, ADK, PAPSS2, ACADSB, TNKS2,
ARHGAP19-SLIT1, PLXDC2, LINC01519, PFKFB3, GRID1-AS1, LBX1, LINC01166, LINC00709, TACR2, CDHR1, NUDT9P1, AS3MT, TMEM26-AS1, MIR1254-1, LRMDA, TCTN3, OIT3, BAG3, PRLHR, HNRNPA1P33, SORCS3-AS1, BTAF1, ZNF511, LOC100130992, TUBB8,
SLC18A3, LINC00710, RPP30, TNKS2-DT, AGAP6, ARMC3, HSPA14, CXCL12, MYPN, UNC5B, ANKRD22, GATA3-AS1, MRPS16, LHPP, LRIT2, MKX, MARCHF8, JAKMIP3, C10orf120, STAM, AGAP11, CALY, SH2D4B, PCBD1, CWF19L1,
ZNF22-AS1, BTBD16, PNLIP, AGAP12P, LINC01516, BCCIP, MIR6507, INA, CRTAC1, MIR146B, TDRD1, MIR604, VPS26A, USP6NL, NT5C2, SLK, ECHS1, MCM10, RBM17, DKK1, MEIG1, SLC16A9, CASP7, LGI1, ZNF37A,
LYZL2, KIAA1217, ITGA8, STK32C, MIR1296, DUSP5, RNLS, MIR1287, CELF2-AS2, THNSL1, LOC100499489, ST8SIA6, MIR2110, GPR15LG, CFAP70, EEF1AKMT2, MIR7152, AFAP1L2, GPAM, ABCC2, RHOBTB1, PLEKHA1, DCLRE1A, PDLIM1, NPM3,
COL13A1, PTPN20, LYZL1, FAM25A, KAT6B, LINC01375, MANCR, FRA10AC1, LINC00707, GFRA1, MPP7, DNTT, LOC105755953, SNORD3J, RAB18, SNCG, CC2D2B, SFTA1P, FAM24B, MIR609, BLOC1S2, MRLN, CABCOCO1, DUSP13B, ANKRD30A,
POFUT4, ZNF33BP1, ACSM6, FGFR2, DMBT1, LINC00706, SLC18A2, DDX21, PGBD3, ANXA2P3, LOC103344931, DMBT1L1, CCDC6, ARID5B, MTRNR2L7, CNNM1, ZNF518A, LINC01264, LINC00700, IFIT5, PRXL2A, SPMIP5, ASAH2B, IDE, MIR3663HG,
HMX3, TRDMT1, ANTXRL, ZMYND11, HKDC1, CHST3, EGR2, ECHDC3, SGMS1-AS1, LINC00601, LOC105376430, AKR1E2, EBLN1, LOC101927964, LRRC20, ASB13, FRMD4A, ASCC1, FAM53B, ZCCHC24, LOC107001062, LINC01518, BMI1, DNAJC9-AS1, RTKN2,
LOC105378330, RPP38-DT, SNORA74C-1, CASC2, USP54, IDI2, NUTM2B, KIFBP, FOXI2, COX15, PBLD, FUOM, MIR3158-1, GDI2, FBXL15, LOC101928453, LOC399815, PSTK, GLRX3, LBX1-AS1, TMEM72, NEURL1, LINC02870, SNORA86, FAM53B-AS1,
SEMA4G, NUTM2A, CH25H, CUEDC2, LOC101929073, ANXA7, ZNF22, GATA3, IFIT1B, HSPA12A, LOC101927419, SFTPA2, ZNF503-AS1, RBM20, LOC105378349, KIF20B, OTUD1, ACTR1A, CAMK2G, ACTA2-AS1, TAF3, COL17A1, STOX1, C10orf95, HTRA1,
XLOC_008559, ACTR3BP5, MIR3156-1, BMS1, ANKRD2, CYP26A1, ZNF503, EDRF1-AS1, SHLD2, UNC5B-AS1, ZNF239, ZNF503-AS2, COMMD3, LINC00705, NKX6-2, MYOF, PCDH15, C10orf90, FANK1, SFR1, CPXM2, OGDHL, RASGEF1A, LINC01475, ZMIZ1,
MXI1, MORN4, ZEB1, MIR3924, ENO4, MIR6715A, WDR11, LINC01167, ZEB1-AS1, AGAP5, LINC01515, NUDT5, HPS6, CYP2C19, TMEM26, CREM, C10orf88, MIR6072, ZNF25, ZDHHC16, MIR1254-2, TRUB1, MIR7151, CFAP46, ZNF37BP,
LZTS2, WDR11-DT, MIR6715B, UBE2D1, CPEB3, FAM170B, REEP3, RBP3, LINC00865, NOC3L, CCSER2, LOC101928272, LOC101927472, A1CF, MMRN2, PFKP, PTER, CNNM2, ADIRF, TAF5, CTAGE7P, MIR378C, CALHM1, NSMCE4A, CYP26C1,
MRC1, ADAM8, MIR548Q, RSU1P2, CALML3, SNORD98, SUFU, SYNPO2L, MIR5100, SAR1A, CYP2C9, MIR202, RET, HSD17B7P2, ACBD5, FAM25BP, BMS1P4, PCGF5, LOC105378385, SFXN2, SFRP5, PYROXD2, MLLT10, FAM238A, MIR605,
NSUN6, ADD3-AS1, PARG, PDZD7, DDIT4, PPIAP30, PLCE1-AS1, P4HA1, ANKRD30BP3, C10orf53, LOC101929445, HECTD2-AS1, TLX1, FFAR4, MIR607, FAM149B1, RPL13AP6, LINC00856, LOC102724264, BAMBI, HELLS, PROSER2, LIPM, DENND10P1, PSAP,
ADGRA1-AS1, BBIP1, LINC01514, GLUD1P2, RNU6-2, ARMH3, HHEX, AGAP9, ZNF487, OLAH, POU5F1P5, MIR4676, LOC105376360, DLG5-AS1, ANK3, TMEM273, CUTC, AKR1C2, PDE6C, LINC01561, CFAP43, FGFBP3, SNORA11F, MIR603, SHOC2,
FAM24A, CHUK, SCD, IDI1, NODAL, FRAT2, ABLIM1, SLC39A12-AS1, FBH1, PPP3CB, MIR4683, EIF3A, KCNIP2-AS1, NDST2, ZNF365, LOC101929662, GLUD1P3, MINDY3, MIR6078, BMS1P1, GOLGA7B-DT, TSPAN14, SLC25A28, MIR548F1, IKZF5,
CDH23-AS1, WASHC2C, HMX2, MIR4685, PDCD4-AS1, TCERG1L-AS1, MKX-AS1, LOC102724323, GLUD1, FRMPD2B, TLX1NB, C10orf126, SORCS3, ADRB1, HTR7, PDCD4, HACD1, IL15RA, C10orf71-AS1, PLA2G12B, BICC1, LRRC18, SFXN3, TET1, MIR4681,
LOC101929646, PITX3, MIR1307, PRKCQ-AS1, NRAP, LOC102723703, WASHC2EP, BMS1P2, SLC25A16, ARHGAP19, PPRC1, GAD2, SFTPA1, NUDT13, C10orf71, MIR511, ANKRD16, LOC105376382, RPEL1, LINC00845, TBC1D12, INPP5A, LOC101929574, ACTA2, PALD1,
PROSER2-AS1, DUSP29, TCF7L2, CCDC186, LOC101929234, LOC100129055, UCN3, ALDH18A1, SNORA74C-2, FGF8, WDR37, KCNMA1-AS2, ATRNL1, WASHC2A, PRDX3, LINC00702, PARD3, SLC68A1, WBP1L, GPR158, CPN1, PHYH, LOC101928298, LINC00502, PCGF6,
KIN, HNRNPA3P1, OGA, SORCS1, MIR3941, MASTL, DHX32, PRTFDC1, SUV39H2, DHTKD1, BLNK, KCNMA1-AS3, ARMS2, ASAH2, MINPP1, FAM204A, FAS, MIR4293, PARGP1, ABRAXAS2, MAT1A, TASOR2, CCNYL2, LOC102724593, MIR938,
MIR4679-1, CSGALNACT2, FAS-AS1, ZNF32-AS3, LOC101926942, PLCE1, NKX2-3, HIF1AN, GRK5, CUBN, KLF6, ADO, MTPAP, PPP1R3C, CHAT, LOC105378292, CELF2-AS1, VIM-AS1, LINC01435, CALML3-AS1, ZSWIM8-AS1, LOC101928322, WNT8B, FAM245A, SGMS1,
SPOCK2, LOC105376365, RSU1, TMEM254-AS1, PITRM1, MIR3155A, LIPJ, SIRT1, LOC101928150, PRKG1, BNIP3, ANKRD1, LOC101927762, CSTF2T, CDNF, HERC4, NMT2, LOC101927278, WDFY4, ARL5B, KCNMA1, DRGX, CFAP58, GDF10, LINC00701,
SFXN4, CTSLP2, C10orf105, ATP5MK, LOC102031319, CALHM2, MIR3611, IPMK, VWA2, OAT, FANK1-AS1, LOC100130698, CUL2, ADAMTS14, ATP5F1C, ANKRD26, MICU1, AS-PTPRE, ATE1OSP, LOC642361, PDZD8, DNAJC9, ACBD7, SH3PXD2A-AS1, MIR4682,
SCART1, SHLD2P3, DYDC1, TRIM8, TM9SF3, CDC123, MIR4295, CACUL1, CCDC172, HABP2, LIPN, STAMBPL1, GSTO1, FAM13C, HOGA1, PDSS1, ADD3, VTI1A, GBF1, MIR346, POLL, ZNF32-AS2, SEPTIN7P9, VIM, AKR1C4,
DPYSL4, POLR3A, OPN4, CCDC3, CISD1, MIR4483, ZNF438, CCDC7, LNCAROD, ARHGAP12, CALHM3, IFIT3, NFKB2, LOC105376480, MMP21, LOC101927692, FAM170B-AS1, FAM25G, LOC102724589, GHITM, RAB11FIP2, LINC00840, ACBD7-DCLRE1CP1, DYDC2, RPP38,
SFMBT2, MIR3663, GDF2, ECD, VSTM4, ANXA11, NHLRC2, PPP3CB-AS1, SNORA12, SPRNP1, SNORD158, LINC00839, CACNB2, ANXA8L1, MCMBP, SEC61A2, PHYHIPL, LINC00858, LARP4B, MARVELD1, XPNPEP1, C10orf67, COMMD3-BMI1, MMS19, LINC00619,
TCERG1L, LOC105378470, SKIDA1, LINC00993, AKR1C1, IDI2-AS1, DCLRE1CP1, FAM107B, CDH23, LINC00863, HK1, APBB1IP, OPTN, OR13A1, ZMIZ1-AS1, AGAP4, SFTPD, EBF3, CCNJ, IFIT1, PTEN, ARL3, FHIP2A, PRKG1-AS1, LOC101928961,
BMS1P21, MCU, UROS, MIR4680, LOC101929352, LRRC37A6P, RGR, ITGB1, ADARB2, CHCHD1, RASSF4, ALOX5, FAM241B, DNAJB12, SLC16A12-AS1, NCOA4, MALRD1, DLG5, ZDHHC6, PLEKHS1, C10orf55, ABI1, IFIT2, LOC105376351, LINC01164,
DIP2C, ZRANB1, SNORD142, MIR7162, MIR4297, MRPL43, PANK1, MIR3158-2, LOC283038, ZFAND4, FXYD4, ADAM12, LDB1, LCOR, FAM171A1, LOC101928994, RBP4, MIR1915, SYCE1, FZD8, FRAT1, C1QL3, AP3M1, MSMB, PRAP1,
SEC23IP, FLJ37201, LOC105378397, GUCY2GP, CUZD1, KCNK18, TEX36, LINC01163, TIMM23, LOC105376398, LINC00842, LOC101929165, ZNF33A, FLJ37035, ARHGAP22, MIR7641-2, PIP4K2A, LOC105378430, BORCS7-ASMT, FRMPD2, PRPF18, EIF5AL1, PLAC9, DNAJC1, ENKUR,
ENTPD1-AS1, TIMM23B, LINC00841, MIR3944, UBTD1, LIPF, SUPV3L1, SEPHS1, LIPK, NRG3-AS1, UTF1, MIR107, DIP2C-AS1, ACSL5, LRRTM3, CTNNA3, EDRF1, TWNK, AKR1C8, SNORD172, PDCD11, MSRB2, FRG2B, JMJD1C-AS1, LINC00844,
KNDC1, C10orf143, LOC399715, TSPAN15, ZNF33B, MIR4675, LIPA, PGAM1, LOC105376468, LINC02881, EPC1, ERCC6, ZNF32-AS1, FAM25C, BMPR1A, PITRM1-AS1, NUTM2B-AS1, TUBAL3, CELF2, GPRIN2, UCMA, EMX2OS, ZFYVE27, LINC00867, LOC101929279,
TBATA, MBL1P, LOC102724719, CDK1, LINC00999, PAX2, WAC-AS1, SPRN, MAPK8, TECTB, SNORA19, SEC31B, JMJD1C, CYP2E1, LOC102723665, TMEM254, MARK2P9, DNA2, PAOX, SHLD2P1, VSIR, NUTM2D, LOC101928834, NPS, SGPL1,
SAMD8, TMEM72-AS1, SH3PXD2A, MARCHF5, VCL, ZNF488, MIR4678, NRG3, MIR4454, CYP17A1, IL2RA, AKR1C3, CALML5, ARHGAP21, YME1L1, PSD, MSS51, AIFM2, ATOH7, BORCS7, FAM238B, PPP2R2D, TMEM236, LOC441666, R3HCC1L,
VENTX, OLMALINC, EXOSC1, ADARB2-AS1, CTBP2, DEPP1, TACC2, LINC01520, NEBL-AS1, MIR4481, LRIT1, ZSWIM8, PCAT5, CFAP58-DT, BEND7, PLCE1-AS2, MIR4484, PNLIPRP2, SMC3, SVIL2P, SLF2, GPR158-AS1, KLLN

Gene list: chr10
